CT45A2 (Homo sapiens): relations recorded in curated interaction databases

CT45A2 interacts with APOM (IntAct/BioGRID) [PMID 28514442, 33961781]; CT45A5 (BioGRID) [PMID 33961781]; FOXD4L1 (BioGRID) [PMID 33961781]; HSPA1A (BioGRID) [PMID 32687490]; HSPA1B (BioGRID) [PMID 32687490]; HSPA7 (BioGRID) [PMID 32687490]; MMGT1 (IntAct) [PMID 26496610]; NCBP2 (IntAct) [PMID 26382858]; NCBP3 (IntAct) [PMID 26382858]; PPP4R2 (BioGRID) [PMID 33961781]; RNF123 (BioGRID) [PMID 29676528].